Organism: Homo sapiens
Source: Harmonizome dataset GO Biological Process Annotations 2023
Set type: biological process
Association: gene-biological process associations from curated gene annotations
Measurement: association by literature curation

Genes (19):
CHAT, CHRNA1, CHRNA3, CHRNB1, CHRNB2, CHRNB4, DTNA, ERC1, ERC2, FCHSD1, FCHSD2, KIF1B, RIMBP2, RIMBP3, RIMBP3B, RIMBP3C, SLC5A7, STAC3, TSPOAP1

Gene list: neuromuscular synaptic transmission
The process of communication from a neuron to a muscle, across a synapse. (Gene Ontology, GO_0007274)
Link: http://amigo.geneontology.org/amigo/term/GO_0007274
